Docosatetraenoyl Ethanolamide
Homo sapiens, Probes & Drugs

Targets (12):
- KMT2A (lysine methyltransferase 2A): biochemical pActivity 4.75
- ALOX12 (arachidonate 12-lipoxygenase, 12S type): biochemical pActivity 4.4
- MAPT (microtubule associated protein tau): biochemical pActivity 4.4
- MEN1 (menin 1): biochemical pActivity 4.75
- FTL (ferritin light chain): biochemical pActivity 4.6
- CNR2 (cannabinoid receptor 2): biochemical pActivity 7.46
- ALDH1A1 (aldehyde dehydrogenase 1 family member A1): biochemical pActivity 4.6
- CNR1 (cannabinoid receptor 1): biochemical pActivity 7.46
- HPGD (15-hydroxyprostaglandin dehydrogenase): biochemical pActivity 4.45
- TDP1 (tyrosyl-DNA phosphodiesterase 1): biochemical pActivity 4.4
- BLM (BLM RecQ like helicase): biochemical pActivity 4.55
- FFP: biochemical pActivity 4.6
